Organism: Sus scrofa
Source: miEAA, miRBase Pubmed precursor

microRNAs (45):
- ssc-mir-10383
- ssc-mir-10391
- ssc-mir-10386
- ssc-mir-454
- ssc-mir-99a
- ssc-mir-10389
- ssc-mir-186
- ssc-mir-21
- ssc-mir-10387
- ssc-mir-7-2
- ssc-mir-130b
- ssc-let-7f-2
- ssc-mir-141
- ssc-mir-4331-2
- ssc-mir-1388
- ssc-mir-660
- ssc-mir-10384-1
- ssc-mir-802
- ssc-mir-122
- ssc-mir-500
- ssc-mir-1271
- ssc-mir-10382
- ssc-mir-670
- ssc-mir-223
- ssc-mir-20a
- ssc-mir-136
- ssc-mir-574
- ssc-mir-1842
- ssc-mir-194a
- ssc-mir-6516
- ssc-mir-4331-1
- ssc-mir-375
- ssc-mir-10384-2
- ssc-mir-10390
- ssc-mir-330
- ssc-mir-200b
- ssc-mir-582
- ssc-mir-10388
- ssc-mir-628
- ssc-mir-6529
- ssc-let-7i
- ssc-mir-29a
- ssc-mir-214
- ssc-mir-381
- ssc-mir-26b

microRNA set: 25230983
